# L-glutamine binding

Organism: Aspergillus nidulans FGSC A4
Source: Gene Ontology annotations
Aspect: molecular function
Evidence codes: IDA direct assay

Binding to L-glutamine, 2,5-diamino-5-oxopentanoic acid.

Shown not to apply (1):
- nmrA: enables, IDA PMID:12764138

Identifier: GO:0070406
Parent terms: is a amino acid binding; is a carboxylic acid binding; is a cation binding
